Organism: Macaca mulatta
Source: Gene Ontology annotations
Aspect: biological process
Evidence codes: IBA biological aspect of ancestor; IEA electronic annotation

Genes annotated directly (4):
- CER1 (cerberus 1, DAN family BMP antagonist): involved in, IBA
- EDN1 (endothelin 1): involved in, IEA
- EPCAM (epithelial cell adhesion molecule): involved in, IEA
- LOC717517 (group 10 secretory phospholipase A2): involved in, IEA

GO term: signal transduction involved in regulation of gene expression
Any process that modulates the frequency, rate or extent of gene expression as a consequence of a process in which a signal is released and/or conveyed from one location to another.
Identifier: GO:0023019
Parent terms: is a signal transduction; part of regulation of gene expression
